# slamf1

Organism: Homo sapiens
Source: Harmonizome dataset GeneRIF Biological Term Annotations
Set type: biological term
Association: gene-biological term associations from literature-supported statements describing functions of genes
Measurement: association by literature curation

signaling lymphocytic activation molecule family member 1.  (NCBI Entrez Gene Database, 6504)

Genes (7):
SKI, SLAMF1, ITLN1, PIK3C3, BECN1, UVRAG, CYBB
